Phenotype: absent maxillary prominence
Species: Mus musculus
Database: Mouse Genome Informatics, Mammalian Phenotype annotations of single-gene genotypes
Description: absence of the paired dorsal prominences formed by bifurcation of the first pharyngeal arches in the embryo that unite with the ipsilateral medial nasal process to form the upper jaw
Identifier: MP:0030344
Synonyms: absent embryonic maxillary process; absent maxillary process
Parent terms: is a abnormal maxillary prominence morphology

Genes whose perturbation gives this phenotype (1):
- Nubp2 (nucleotide binding protein 2): Nubp2<dor>/Nubp2<dor> PMID:31733190
